# listeriosis

Organism: Homo sapiens
Source: Rat Genome Database disease ontology annotations
Evidence codes: EXP inferred from experiment; IDA direct assay; ISO sequence orthology

A primary bacterial infectious disease that results in infection, has material basis in Listeria monocytogenes, which is transmitted by ingestion of contaminated food or raw milk or transmitted by congenital method. Ingestion of Listeria by pregnant women has symptom nausea, has symptom vomiting, has symptom diarrhea, has symptom fever, has symptom malaise, has symptom back pain, and has symptom headache. Maternal infection with Listeria can result in chorioamnionitis, premature labor, spontaneous abortion, or stillbirth.

Genes annotated directly (18):
- BTK (Bruton tyrosine kinase): ameliorates, ISO PMID:23544144
- CD8A (CD8 subunit alpha): disease progression, ISO PMID:20348006 | exacerbates, ISO PMID:2120126
- CEBPB (CCAAT enhancer binding protein beta): severity, ISO PMID:17911624
- CYLD (CYLD lysine 63 deubiquitinase): EXP from CTD PMID:23825949
- IL15 (interleukin 15): ISO PMID:9826341
- IL17D (interleukin 17D): severity, ISO PMID:31244826
- IL1RN (interleukin 1 receptor antagonist): susceptibility, IDA PMID:8855299
- IL23A (interleukin 23 subunit alpha): ISO PMID:19923464; ISO PMID:22966045
- IL33 (interleukin 33): treatment, ISO PMID:25577440
- MIR146A (microRNA 146a): ISO PMID:29728425 | ameliorates, ISO PMID:29587465
- MIR21 (microRNA 21): exacerbates, ISO PMID:28589100
- MT1X (metallothionein 1X): ISO from CTD PMID:19576872
- MT2A (metallothionein 2A): ISO from CTD PMID:19576872
- PIK3CD (phosphatidylinositol-4,5-bisphosphate 3-kinase catalytic subunit delta): ISO PMID:26311905
- RIPK3 (receptor interacting serine/threonine kinase 3): exacerbates, ISO PMID:30975711
- STING1 (stimulator of interferon response cGAMP interactor 1): ISO PMID:21098106; ISO PMID:23378430
- TNF (tumor necrosis factor): EXP from CTD PMID:16751399
- TNFSF8 (TNF superfamily member 8): EXP from CTD PMID:16177108

Identifier: DOID:11573
Synonyms: infection by listeria monocytogenes; Listeria Infection; Listeria Infections; Listerioses
Parent terms: is a primary bacterial infectious disease; is a Gram-Positive Bacterial Infections
